Organism: Macaca mulatta
Source: Gene Ontology annotations
Aspect: molecular function
Evidence codes: IBA biological aspect of ancestor; IEA electronic annotation

Genes annotated directly (1):
- HVCN1 (hydrogen voltage gated channel 1): enables, IBA; IEA

GO term: voltage-gated proton channel activity
Enables the transmembrane transfer of a proton by a voltage-gated channel. A voltage-gated channel is a channel whose open state is dependent on the voltage across the membrane in which it is embedded.
Identifier: GO:0030171
Synonyms: voltage gated proton channel activity; voltage-dependent proton channel activity
Parent terms: is a proton channel activity; is a voltage-gated monoatomic cation channel activity
